Relations of Homo sapiens GATA3 in MSigDB transcription factor motif sets, through Pathway Commons

GATA3 controls expression of ABCA12; ABCG5; ABCG8; ABL1; AGPAT4; AJUBA; ALKBH6; AMHR2; ANGPT1; ANKS1B; APOE; APTX; AQP2; ARL4A; ASIC2; ATP2C1; B4GALT2; BCL2L1; BIN1; BMP10; BMP4; BMP6; BNC2; CA7; CACNA1F.
GATA3 controls expression of CAPN1; CCDC85B; CCL27; CD34; CDC42EP2; CLVS1; CMAS; CNTF; CNTN6; CREB5; CREBL2; CRLF1; CSMD3; CTF1; CYB5D1; CYP4B1; DAB1; DCAF11; DIO2; DLX3; DMD; DMTN; DRD3; ECHDC2; EDN1.
GATA3 controls expression of EFEMP1; ELAVL4; ELF1; EN1; EPB42; EPHB3; EPX; ERBB2; ERG; ERG28; ESR1; FAM107B; FAM221A; FBXO11; FER; FERMT1; FES; FIBP; FILIP1; FKBP2; FLI1; FMO1; FOSL2; FOXA1 [PMID 37269932]; FZD1.
GATA3 controls expression of FZD4; GDF7; GJA1; GLG1; GPR85; GRID2; GUCA2A; HBZ; HCRT; HDAC9; HMBS; HNRNPL; HOXA10; HOXA2; HOXB6; HOXC11; HOXD10; HSPG2; IGF1; IGFLR1; IKZF2; IL13 [PMID 15826950]; IL17B; IL1RL1; IL22.
GATA3 controls expression of IL34; IL5 [PMID 11790301, 15826950]; ILRUN; INHA; INHBB; INTS3; IRX5; ISL1; JADE1; KCNK3; KLF5; KRT72; KTN1; LCOR; LEAP2; LINC00670; LINC01312; LINC02872; LMO1; LMO3; LONRF3; LRP1; LYL1; MAML3; MAP4.
GATA3 controls expression of MASP1; MBNL1; MCTS1; MECP2; MED26; MEIS2; MFF; MITF; MLEC; MSH5; MSN; MYL7; MYO18A; MYO19; MYRF; NAA38; NCDN; NECTIN2; NECTIN4; NEUROD6; NLGN3; NR5A1; NR5A2; NRGN; NTF4.
GATA3 controls expression of OARD1; OSM; OSR1; OTOP2; PDHA2; PENK; PFKFB1; PHOX2B; PI15; PIAS1; PILRB; PLA2G1B; PLEKHG6; PMS2P5; PNLIPRP2; PODN; POU2F1; PPP1R12A; PRR18; PRR34; PRRX1; PSD4; PSENEN; PTGIR; RAB3C.
GATA3 controls expression of RABGAP1; RAD9B; RBM39; RBMX; RBPMS; RGS12; RHCE; RHD; RHOBTB3; RORA; RTF1; SALL1; SAT1; SATB2; SCUBE3; SGIP1; SH3GLB2; SH3KBP1; SIX1; SLC25A13; SLC26A9; SLC30A1; SLC36A2; SLC41A1; SLC44A1.
GATA3 controls expression of SLC4A1; SLC8A3; SNCA; SORBS1; SOX10; SOX12; SOX5; SPRED2; SPRY4; SRRM1; STAG3L4; SUSD1; SYN1; SYNCRIP; TACC1; TBX5; TF; TMEM196; TNXB; TP63; TRIM10; TRIM15; TRPM3; TSPAN1; TTBK2.
GATA3 controls expression of U2AF1L4; UBR5; UBXN1; USH1G; VGF; VPS29; VSNL1; XPO6; XPR1; ZFPM1; ZNF385B; ZNF703.
GATA3 has its expression controlled by ETS1; ETS2; ETV4; GATA2; GTF2A1; GTF2A2; HSF1; IRF1; MAZ; MYOD1; NR3C1; PAX2; REPIN1; SP1; SPI1; SPZ1; STAT1 [PMID 14657353]; TCF12; TCF3; TFAP4; TFCP2; TFDP1; UBP1.